# UCCCUGA

Organism: Homo sapiens
Source: miEAA, miRBase Seed family mature

microRNAs (1):
- hsa-miR-670-5p
